# tolerance induction in gut-associated lymphoid tissue

Organism: Gallus gallus
Source: Gene Ontology annotations
Aspect: biological process
Evidence codes: IEA electronic annotation

Tolerance induction taking place in the gut-associated lymphoid tissue (GALT).

Genes annotated directly (1):
- ZBTB46 (zinc finger and BTB domain containing 46): involved in, IEA

Identifier: GO:0002394
Synonyms: tolerance induction in GALT
Parent terms: is a immune response in gut-associated lymphoid tissue; is a tolerance induction in mucosal-associated lymphoid tissue
